Gene set: k63
Species: Homo sapiens
Database: Harmonizome dataset GeneRIF Biological Term Annotations
Set type: biological term
Association: gene-biological term associations from literature-supported statements describing functions of genes
Measurement: association by literature curation

Genes (10):
HSP90AA1, TNFRSF1A, IFIH1, H2AC20, UIMC1, MTOR, H2AX, NFKB1, HRES2, NLK
